Organism: Homo sapiens
Source: Enrichr library Cancer Cell Line Encyclopedia
Set type: genes highly expressed in a cancer cell line relative to other lines
Resource: https://portals.broadinstitute.org/ccle/home

Genes (154):
AACSP1, ABRA, ADAMTS20, ALX1, AMDHD1, ANKRD28, AXIN2, BCKDHB, BMP5, C5orf58, CA11, CADM2, CALCRL, CALHM5, CCDC160, CCDC171, CCDC85A, CD36, CDO1, CERS1, CFAP418, CIB3, CNTNAP4, COIL, COL21A1,
CSRNP3, CTRL, CTU2, CYB5B, DAOA-AS1, DDX43, DKK2, DNM3OS, DOCK3, DSCR10, EDNRA, ELOVL4, EPHA6, EPHA7, EPYC, ESX1, FAM171B, FGF20, FLCN, FOXG1, GABRD, GAGE1, GBX2, GCG, GNAT3,
GPM6A, GRIA2, HCG9, HDAC9, HNRNPH3, HOXD13, HSD17B14, ITPK1-AS1, KCNG3, KCNIP2, KCNT2, KERA, LAMC3, LHX4, LINC00327, LOC100192378, LOC100505555, LOC100505933, LOC100506262, LOC100506413, LOC100507461, LOC100507563, LOC100507568, LOC100630918, LOC255025,
LOC339975, LOC441601, LOC441666, LOC442028, LOC730236, LOC90499, LRRC4C, MAGI2-AS3, MDGA2, MEOX2, MGC12916, MGC16275, MGC45800, MIR1915HG, MYO16, NAB2, NAV3, NCAM2, NDST4, NKX6-1, NR2E1, NTS, OLFM3, OLFML1, OXR1,
PCDH15, PCDH9, PCDHB18P, PCDHB3, PDGFRL, PEG3, PEG3-AS1, PHF2P1, PIK3C2G, PLAC8L1, PLEKHG2, PRR19, PTCH1, RAD51B, RBM19, RBM20, RERGL, RFTN2, RGS5, RGS9BP, RND2, RNF17, ROBO2, ROCK1, SAGE1,
SEMA3D, SGCG, SKIDA1, SLC17A7, SLC27A6, SLC30A8, SLC7A3, SNAP91, SPATA2L, STK32C, SYPL2, TEX15, TRPS1, TSPYL1, UTF1, WDR17, WIF1, WTIP, XRCC3, YAF2, ZC3H14, ZCCHC3, ZIC1, ZIC4, ZNF234,
ZNF248, ZNF37A, ZNF668, ZSWIM2

Set: SNU398 LIVER
